Disease: Jaundice
Species: Mus musculus
Database: Rat Genome Database disease ontology annotations
Description: A clinical manifestation of HYPERBILIRUBINEMIA, characterized by the yellowish staining of the SKIN; MUCOUS MEMBRANE; and SCLERA. Clinical jaundice usually is a sign of LIVER dysfunction.
Identifier: DOID:9004898
Synonyms: Hemolytic Jaundice; Hemolytic Jaundices; Icterus
Parent terms: is a bilirubin metabolic disorder; is a Skin Manifestations
Child terms with annotated genes: arthrogryposis, renal dysfunction, and cholestasis 1 (2); obstructive jaundice (29); Hyperbiliverdinemia (1)
Evidence codes: IMP mutant phenotype; ISO sequence orthology

Genes annotated directly (49):
- Cplane1 (ciliogenesis and planar polarity effector 1): ISO from ClinVar PMID:25741868
- Cacna1d (calcium channel, voltage-dependent, L type, alpha 1D subunit): ISO from ClinVar PMID:25741868
- Adamts13 (ADAM metallopeptidase with thrombospondin type 1 motif 13): ISO from ClinVar PMID:21676167
- Hbb-b2 (hemoglobin, beta adult minor chain): ISO PMID:10870887
- Akr1d1 (aldo-keto reductase family 1, member D1): ISO from ClinVar PMID:25741868
- Atp8b1 (ATPase, class I, type 8B, member 1): ISO from ClinVar PMID:25741868
- Fech (ferrochelatase): ISO from ClinVar PMID:11753383
- Sin3a (SIN3 transcription regulator family member A): ISO from ClinVar
- Ugt1a1 (UDP glucuronosyltransferase 1 family, polypeptide A1): ISO PMID:20323028 | treatment, ISO PMID:19585550
- Cyp1a2 (cytochrome P450, family 1, subfamily a, polypeptide 2): ISO PMID:18442205; ISO PMID:8502229
- Ext1 (exostosin glycosyltransferase 1): ISO from ClinVar PMID:25741868
- Nf1 (neurofibromin 1): ISO from ClinVar PMID:17576681
- Asl (argininosuccinate lyase): ISO from ClinVar PMID:11747432
- Lrba (LPS-responsive beige-like anchor): ISO from ClinVar PMID:25741868
- Adipoq (adiponectin, C1Q and collagen domain containing): ISO PMID:21356120
- Mast3 (microtubule associated serine/threonine kinase 3): ISO from ClinVar PMID:25741868
- Slc26a3 (solute carrier family 26, member 3): ISO from ClinVar PMID:19861545
- Fcsk (fucose kinase): ISO from ClinVar PMID:25741868
- Icam1 (intercellular adhesion molecule 1): ISO PMID:19034056
- Ccl25 (C-C motif chemokine ligand 25): ISO PMID:18592157
- Hbb-b1 (hemoglobin, beta adult major chain): ISO PMID:10870887
- Galt (galactose-1-phosphate uridyl transferase): ISO from ClinVar PMID:10070616
- Gys2 (glycogen synthase 2): ISO from ClinVar PMID:16199547
- Rab27a (RAB27A, member RAS oncogene family): ISO from ClinVar PMID:22475297
- Notch2 (notch 2): ISO from ClinVar PMID:25741868
- Usp53 (ubiquitin specific peptidase 53): ISO from ClinVar PMID:25741868
- Cyp1a1 (cytochrome P450, family 1, subfamily a, polypeptide 1): ISO PMID:8502229
- Abcb11 (ATP-binding cassette, sub-family B member 11): ISO from ClinVar PMID:16199547
- Unc80 (unc-80, NALCN activator): ISO from ClinVar
- Piezo1 (piezo-type mechanosensitive ion channel component 1): ISO from ClinVar PMID:25741868
- Chd2 (chromodomain helicase DNA binding protein 2): ISO from ClinVar PMID:25741868
- Abcb4 (ATP-binding cassette, sub-family B member 4): ISO from ClinVar PMID:25741868
- Hfe (homeostatic iron regulator): ISO from ClinVar PMID:25741868
- Hcfc1 (host cell factor C1): ISO from ClinVar PMID:24011988
- Atp7b (ATPase, copper transporting, beta polypeptide): ISO from ClinVar PMID:22484412
- Gch1 (GTP cyclohydrolase 1): ISO from ClinVar PMID:23660475
- Arid1a (AT-rich interaction domain 1A): ISO from ClinVar PMID:25168959
- Pogz (pogo transposable element with ZNF domain): ISO from ClinVar PMID:25741868
- Invs (inversin): IMP PMID:10421642
- Clcn5 (chloride channel, voltage-sensitive 5): ISO from ClinVar PMID:15895257
- Reln (reelin): ISO from ClinVar PMID:28492532
- Slc45a2 (solute carrier family 45, member 2): ISO from ClinVar PMID:25741868
- Tbck (TBC1 domain containing kinase): ISO from ClinVar PMID:25741868
- Slc25a13 (solute carrier family 25 (mitochondrial carrier, adenine nucleotide translocator), member 13): ISO from ClinVar PMID:10369257
- Rbp4 (retinol binding protein 4, plasma): disease progression, ISO PMID:21484122
- Shank1 (SH3 and multiple ankyrin repeat domains 1): ISO from ClinVar
- Col1a1 (collagen, type I, alpha 1): ISO from ClinVar PMID:17078022
- Nbas (neuroblastoma amplified sequence): ISO from ClinVar PMID:25741868
- G6pdx (glucose-6-phosphate dehydrogenase X-linked): ISO from ClinVar PMID:10571945

Further genes annotated to more specific terms (31):
Add2, Adm, Alb, Ank1, Blvra, Cad, Ccl2, Cd14, Cfh, Dhodh, Epb42, Fbn1, Gpi1, Gpt, Hmbs, Hmgb1, Irf5, Klf1, Lbp, Pcna, Rnf213, Slc4a1, Slc7a7, Spta1, Sptb,
Szt2, Tbx1, Tlr2, Ucp2, Umps, Vps33b
